# regulation of CD8-positive, alpha-beta T cell differentiation

Organism: Mus musculus
Source: Gene Ontology annotations
Aspect: biological process
Evidence codes: IMP mutant phenotype

Any process that modulates the frequency, rate, or extent of CD8-positive, alpha-beta T cell differentiation.

Genes annotated directly (1):
- Zbtb7b (zinc finger and BTB domain containing 7B): acts upstream of or within, IMP (regulates CD8-positive, alpha-beta T cell differentiation) PMID:18776904

Further genes annotated to more specific terms (6):
- Cbfb (core binding factor beta)
- Runx1 (runt related transcription factor 1)
- Nckap1l (NCK associated protein 1 like)
- Runx3 (runt related transcription factor 3)
- Slc4a2 (solute carrier family 4 (anion exchanger), member 2)
- Socs1 (suppressor of cytokine signaling 1)

Identifier: GO:0043376
Synonyms: regulation of CD8-positive T lymphocyte differentiation; regulation of CD8-positive T-cell differentiation; regulation of CD8-positive T-lymphocyte differentiation; regulation of CD8-positive, alpha beta T lymphocyte differentiation; regulation of CD8-positive, alpha beta T-cell differentiation; regulation of CD8-positive, alpha beta T-lymphocyte differentiation
Parent terms: is a regulation of alpha-beta T cell differentiation; is a regulation of CD8-positive, alpha-beta T cell activation
Regulates: regulates CD8-positive, alpha-beta T cell differentiation
Child terms with annotated genes: negative regulation of CD8-positive, alpha-beta T cell differentiation (3); positive regulation of CD8-positive, alpha-beta T cell differentiation (4)
